Organism: Homo sapiens
Source: miEAA, MNDR precursor

microRNAs (476):
hsa-mir-487b, hsa-mir-28, hsa-mir-1246, hsa-mir-339, hsa-mir-9-1, hsa-mir-181b-1, hsa-mir-18a, hsa-mir-450a-2, hsa-let-7c, hsa-mir-1-1, hsa-mir-597, hsa-mir-30c-2, hsa-mir-320b-2, hsa-mir-30d, hsa-mir-363, hsa-mir-200c, hsa-mir-335, hsa-mir-195, hsa-mir-331, hsa-mir-92a-2, hsa-mir-208b, hsa-mir-26a-2, hsa-mir-1228, hsa-mir-523, hsa-mir-455,
hsa-mir-532, hsa-mir-369, hsa-mir-100, hsa-mir-302a, hsa-mir-449b, hsa-mir-488, hsa-mir-1302-2, hsa-mir-196a-2, hsa-mir-802, hsa-mir-3151, hsa-mir-30e, hsa-mir-148a, hsa-mir-513a-2, hsa-mir-1249, hsa-mir-182, hsa-mir-494, hsa-mir-1-2, hsa-mir-613, hsa-mir-1266, hsa-mir-550a-3, hsa-mir-329-1, hsa-mir-19b-1, hsa-mir-941-3, hsa-mir-365a, hsa-mir-629,
hsa-mir-137, hsa-mir-20a, hsa-mir-761, hsa-mir-26a-1, hsa-mir-1302-4, hsa-mir-324, hsa-mir-320c-2, hsa-mir-598, hsa-mir-382, hsa-mir-127, hsa-mir-378f, hsa-mir-941-1, hsa-mir-133a-1, hsa-mir-449a, hsa-mir-509-2, hsa-mir-378d-1, hsa-mir-320d-2, hsa-mir-155, hsa-mir-146a, hsa-mir-548d-1, hsa-mir-412, hsa-mir-216a, hsa-mir-659, hsa-mir-186, hsa-mir-151b,
hsa-mir-370, hsa-mir-27a, hsa-mir-378i, hsa-mir-29c, hsa-mir-93, hsa-mir-1469, hsa-mir-518a-2, hsa-mir-138-2, hsa-mir-346, hsa-mir-124-1, hsa-mir-608, hsa-mir-498, hsa-mir-552, hsa-mir-449c, hsa-mir-362, hsa-mir-199a-2, hsa-mir-125b-1, hsa-mir-515-2, hsa-mir-1273c, hsa-mir-574, hsa-mir-524, hsa-mir-1909, hsa-mir-106a, hsa-mir-548a-3, hsa-mir-527,
hsa-mir-103a-1, hsa-mir-422a, hsa-mir-206, hsa-mir-493, hsa-mir-154, hsa-mir-181b-2, hsa-mir-301b, hsa-mir-10a, hsa-mir-758, hsa-mir-1290, hsa-mir-1302-8, hsa-mir-542, hsa-mir-450a-1, hsa-mir-584, hsa-mir-451b, hsa-let-7i, hsa-mir-497, hsa-mir-625, hsa-mir-144, hsa-mir-3130-1, hsa-mir-487a, hsa-mir-1285-2, hsa-mir-3940, hsa-mir-133b, hsa-mir-505,
hsa-mir-662, hsa-mir-135b, hsa-mir-526a-1, hsa-mir-17, hsa-mir-219a-1, hsa-mir-384, hsa-mir-655, hsa-mir-590, hsa-mir-210, hsa-mir-593, hsa-let-7f-2, hsa-mir-561, hsa-mir-196b, hsa-mir-92b, hsa-mir-410, hsa-mir-139, hsa-mir-18b, hsa-mir-521-2, hsa-mir-181a-1, hsa-mir-320a, hsa-mir-372, hsa-mir-184, hsa-mir-124-2, hsa-mir-32, hsa-mir-515-1,
hsa-mir-325, hsa-mir-34c, hsa-mir-638, hsa-mir-1305, hsa-mir-378c, hsa-mir-642a, hsa-mir-519c, hsa-mir-448, hsa-mir-7-1, hsa-mir-432, hsa-mir-105-2, hsa-mir-431, hsa-mir-200a, hsa-mir-30a, hsa-mir-1302-3, hsa-mir-454, hsa-mir-520e, hsa-mir-517b, hsa-mir-29a, hsa-mir-99a, hsa-mir-425, hsa-mir-375, hsa-mir-520d, hsa-mir-616, hsa-mir-503,
hsa-mir-34a, hsa-mir-548a-2, hsa-mir-941-4, hsa-mir-138-1, hsa-mir-185, hsa-mir-496, hsa-mir-1224, hsa-mir-601, hsa-mir-512-1, hsa-mir-514a-3, hsa-mir-103b-2, hsa-mir-516a-1, hsa-mir-197, hsa-mir-125a, hsa-mir-198, hsa-mir-1234, hsa-mir-495, hsa-mir-125b-2, hsa-mir-526a-2, hsa-mir-214, hsa-mir-518a-1, hsa-mir-1296, hsa-mir-126, hsa-mir-615, hsa-mir-509-1,
hsa-mir-296, hsa-mir-628, hsa-mir-504, hsa-mir-3179-3, hsa-mir-1227, hsa-mir-519e, hsa-mir-150, hsa-mir-25, hsa-let-7g, hsa-mir-340, hsa-mir-489, hsa-mir-520f, hsa-mir-101-1, hsa-mir-885, hsa-mir-181d, hsa-mir-192, hsa-mir-380, hsa-mir-320c-1, hsa-mir-892b, hsa-mir-510, hsa-mir-376b, hsa-mir-1302-1, hsa-let-7b, hsa-mir-320b-1, hsa-mir-516a-2,
hsa-mir-181a-2, hsa-mir-599, hsa-mir-1284, hsa-mir-211, hsa-mir-300, hsa-mir-1271, hsa-let-7f-1, hsa-mir-499b, hsa-mir-302d, hsa-mir-483, hsa-mir-1207, hsa-mir-429, hsa-mir-153-1, hsa-mir-199b, hsa-mir-379, hsa-mir-128-2, hsa-mir-19b-2, hsa-mir-27b, hsa-mir-645, hsa-mir-522, hsa-mir-1245b, hsa-mir-330, hsa-mir-513c, hsa-mir-302c, hsa-let-7e,
hsa-mir-106b, hsa-mir-2861, hsa-mir-550a-2, hsa-let-7a-3, hsa-mir-518f, hsa-mir-224, hsa-mir-513a-1, hsa-mir-514a-1, hsa-mir-132, hsa-mir-194-1, hsa-mir-1302-5, hsa-mir-23a, hsa-mir-514a-2, hsa-mir-219a-2, hsa-mir-152, hsa-mir-365b, hsa-mir-378h, hsa-mir-15b, hsa-mir-183, hsa-mir-328, hsa-mir-107, hsa-mir-193a, hsa-mir-873, hsa-mir-190a, hsa-mir-9-3,
hsa-mir-142, hsa-mir-7-3, hsa-mir-338, hsa-mir-486-1, hsa-mir-762, hsa-mir-1291, hsa-mir-550a-1, hsa-mir-218-1, hsa-mir-490, hsa-mir-632, hsa-mir-660, hsa-mir-376a-1, hsa-mir-203a, hsa-mir-188, hsa-mir-1229, hsa-mir-29b-2, hsa-mir-345, hsa-mir-103b-1, hsa-mir-642b, hsa-mir-520c, hsa-mir-33a, hsa-mir-663b, hsa-mir-521-1, hsa-mir-411, hsa-mir-376c,
hsa-mir-10b, hsa-mir-302b, hsa-mir-1258, hsa-mir-136, hsa-mir-520b, hsa-mir-194-2, hsa-mir-1915, hsa-mir-526b, hsa-mir-215, hsa-mir-744, hsa-mir-588, hsa-mir-124-3, hsa-mir-342, hsa-mir-512-2, hsa-mir-383, hsa-mir-98, hsa-mir-567, hsa-mir-181c, hsa-mir-15a, hsa-mir-9-2, hsa-mir-378e, hsa-mir-151a, hsa-mir-451a, hsa-mir-301a, hsa-mir-31,
hsa-mir-450b, hsa-mir-2110, hsa-mir-518d, hsa-mir-377, hsa-mir-500a, hsa-mir-4301, hsa-mir-520a, hsa-mir-20b, hsa-mir-16-2, hsa-mir-550b-1, hsa-mir-381, hsa-mir-140, hsa-mir-501, hsa-mir-26b, hsa-mir-485, hsa-mir-548c, hsa-mir-202, hsa-mir-3130-2, hsa-mir-539, hsa-mir-548a-1, hsa-mir-199a-1, hsa-mir-193b, hsa-mir-95, hsa-mir-135a-2, hsa-mir-517c,
hsa-mir-23b, hsa-mir-16-1, hsa-mir-128-1, hsa-mir-7-2, hsa-mir-96, hsa-mir-337, hsa-mir-323b, hsa-mir-298, hsa-mir-204, hsa-mir-508, hsa-mir-218-2, hsa-mir-378g, hsa-mir-630, hsa-mir-1233-2, hsa-mir-105-1, hsa-mir-22, hsa-mir-361, hsa-mir-135a-1, hsa-mir-421, hsa-mir-367, hsa-mir-1295a, hsa-mir-517a, hsa-mir-548d-2, hsa-mir-21, hsa-mir-513b,
hsa-mir-499a, hsa-mir-766, hsa-mir-141, hsa-mir-149, hsa-mir-216b, hsa-mir-92a-1, hsa-mir-212, hsa-mir-130a, hsa-mir-378d-2, hsa-mir-525, hsa-mir-320d-1, hsa-mir-1233-1, hsa-mir-1285-1, hsa-mir-378a, hsa-mir-99b, hsa-mir-592, hsa-mir-509-3, hsa-mir-29b-1, hsa-mir-518e, hsa-mir-374a, hsa-mir-34b, hsa-mir-520h, hsa-mir-187, hsa-mir-133a-2, hsa-mir-423,
hsa-mir-548b, hsa-mir-329-2, hsa-mir-942, hsa-mir-326, hsa-mir-374b, hsa-mir-223, hsa-mir-519a-1, hsa-mir-624, hsa-mir-671, hsa-mir-208a, hsa-mir-452, hsa-mir-550b-2, hsa-mir-544a, hsa-mir-24-2, hsa-let-7a-2, hsa-mir-1302-7, hsa-mir-502, hsa-mir-148b, hsa-mir-101-2, hsa-mir-874, hsa-mir-518c, hsa-mir-518b, hsa-mir-221, hsa-mir-516b-1, hsa-mir-484,
hsa-mir-1302-6, hsa-mir-409, hsa-mir-4469, hsa-mir-30c-1, hsa-mir-153-2, hsa-mir-376a-2, hsa-mir-122, hsa-mir-146b, hsa-mir-3188, hsa-mir-519d, hsa-let-7a-1, hsa-mir-103a-2, hsa-mir-3186, hsa-mir-519b, hsa-mir-33b, hsa-mir-205, hsa-mir-299, hsa-mir-129-2, hsa-mir-519a-2, hsa-mir-134, hsa-mir-675, hsa-mir-200b, hsa-mir-217, hsa-mir-130b, hsa-mir-1301,
hsa-mir-433, hsa-mir-944, hsa-let-7d, hsa-mir-500b, hsa-mir-24-1, hsa-mir-145, hsa-mir-663a, hsa-mir-373, hsa-mir-191, hsa-mir-3179-1, hsa-mir-506, hsa-mir-520g, hsa-mir-661, hsa-mir-30b, hsa-mir-491, hsa-mir-424, hsa-mir-196a-1, hsa-mir-143, hsa-mir-668, hsa-mir-1323, hsa-mir-19a, hsa-mir-516b-2, hsa-mir-129-1, hsa-mir-3179-2, hsa-mir-222,
hsa-mir-767

microRNA set: Breast cancer
